positive regulation of programmed necrotic cell death
Sus scrofa, Gene Ontology annotations

Any process that increases the frequency, rate or extent of programmed necrotic cell death.

Identifier: GO:0062100
Parent terms: is a positive regulation of programmed cell death; is a regulation of programmed necrotic cell death
Regulates: positively regulates programmed necrotic cell death
Child terms with annotated genes: positive regulation of necroptotic process (4)
Aspect: biological process
Evidence codes: IEA electronic annotation

Genes annotated directly (1):
- RIPK1 (receptor interacting serine/threonine kinase 1): involved in, IEA

Further genes annotated to more specific terms (3):
ZBP1 RIPK3 CASP6
